# MP_VITREAL_FIBROPLASIA

Organism: Mus musculus
Source: MSigDB 2026.2.Mm, Mammalian Phenotype Ontology

production of excess fibrous tissue in the vitreous body of the eye

Members (6):
Col4a1, Fkrp, Lama1, Large1, Rpgrip1, Vps13b

Exact source: MP:0003381
